# regulation of cytokine production (GO:0001817)

Organism: Mus musculus
Source: miEAA, GO Annotations indirect mature

microRNAs (142):
- mmu-miR-1194
- mmu-miR-181a-5p
- mmu-miR-466o-3p
- mmu-miR-665-3p
- mmu-miR-9-5p
- mmu-miR-669b-5p
- mmu-miR-3970
- mmu-miR-290a-5p
- mmu-miR-466a-5p
- mmu-miR-3961
- mmu-miR-706
- mmu-miR-496a-3p
- mmu-miR-144-3p
- mmu-miR-466h-5p
- mmu-miR-466e-5p
- mmu-miR-669m-3p
- mmu-miR-466f-3p
- mmu-miR-3095-5p
- mmu-miR-324-3p
- mmu-miR-377-3p
- mmu-miR-467g
- mmu-miR-466a-3p
- mmu-miR-297b-5p
- mmu-miR-291a-3p
- mmu-miR-592-5p
- mmu-miR-302d-3p
- mmu-miR-466f-5p
- mmu-miR-3064-5p
- mmu-miR-467f
- mmu-miR-450b-5p
- mmu-miR-205-5p
- mmu-miR-466m-5p
- mmu-miR-1b-5p
- mmu-miR-546
- mmu-miR-149-5p
- mmu-miR-1894-5p
- mmu-miR-876-5p
- mmu-miR-10a-5p
- mmu-miR-302a-3p
- mmu-miR-153-3p
- mmu-miR-7a-5p
- mmu-miR-412-3p
- mmu-miR-712-5p
- mmu-miR-1192
- mmu-miR-3089-5p
- mmu-miR-466n-5p
- mmu-miR-21a-5p
- mmu-miR-3470b
- mmu-miR-301b-3p
- mmu-miR-3085-3p
- mmu-miR-297a-5p
- mmu-miR-5046
- mmu-miR-466p-3p
- mmu-miR-150-5p
- mmu-miR-5119
- mmu-miR-466j
- mmu-miR-1896
- mmu-miR-3471
- mmu-miR-466p-5p
- mmu-miR-495-3p
- mmu-miR-466d-5p
- mmu-miR-466e-3p
- mmu-miR-466i-5p
- mmu-miR-466l-3p
- mmu-miR-302b-3p
- mmu-miR-10b-5p
- mmu-miR-3110-5p
- mmu-miR-155-3p
- mmu-miR-466b-3p
- mmu-miR-15a-5p
- mmu-miR-127-3p
- mmu-miR-466n-3p
- mmu-miR-669f-3p
- mmu-miR-298-5p
- mmu-miR-669m-5p
- mmu-miR-223-3p
- mmu-miR-26a-5p
- mmu-miR-295-3p
- mmu-miR-370-3p
- mmu-miR-350-3p
- mmu-miR-709
- mmu-miR-129-2-3p
- mmu-miR-543-3p
- mmu-miR-466l-5p
- mmu-miR-742-3p
- mmu-miR-292a-5p
- mmu-miR-466m-3p
- mmu-miR-340-5p
- mmu-miR-541-5p
- mmu-miR-511-3p
- mmu-miR-1199-5p
- mmu-miR-96-5p
- mmu-miR-5125
- mmu-miR-1187
- mmu-miR-3475-3p
- mmu-miR-1912-3p
- mmu-miR-124-3p
- mmu-miR-466k
- mmu-miR-3087-3p
- mmu-miR-466c-3p
- mmu-miR-3065-5p
- mmu-miR-362-3p
- mmu-let-7b-5p
- mmu-miR-297b-3p
- mmu-miR-466i-3p
- mmu-miR-5101
- mmu-miR-1983
- mmu-miR-129-5p
- mmu-miR-434-3p
- mmu-miR-34b-5p
- mmu-miR-692
- mmu-miR-381-3p
- mmu-miR-339-5p
- mmu-miR-329-3p
- mmu-miR-539-3p
- mmu-miR-431-5p
- mmu-miR-105
- mmu-miR-3082-5p
- mmu-miR-466q
- mmu-miR-155-5p
- mmu-miR-1198-5p
- mmu-miR-669n
- mmu-miR-129-1-3p
- mmu-miR-5127
- mmu-miR-1941-3p
- mmu-miR-346-5p
- mmu-miR-342-3p
- mmu-miR-30e-5p
- mmu-miR-34a-5p
- mmu-miR-7b-5p
- mmu-miR-466d-3p
- mmu-miR-1195
- mmu-miR-182-5p
- mmu-miR-3067-5p
- mmu-miR-582-5p
- mmu-miR-425-5p
- mmu-miR-297c-5p
- mmu-miR-3084-3p
- mmu-miR-294-3p
- mmu-miR-34c-5p
- mmu-miR-466f
- mmu-miR-3092-3p
